Organism: Homo sapiens
Source: Enrichr library Cancer Cell Line Encyclopedia
Set type: genes highly expressed in a cancer cell line relative to other lines
Resource: https://portals.broadinstitute.org/ccle/home

Genes (228):
FOLH1, PLEKHA4, SPARCL1, ANKS1A, APOE, MAP3K11, NELL1, LRRTM4, CADM3, CCDC30, PLN, INKA2, TMEM204, HCCAT5, ANKRD45, ITGA9, MLANA, CNIH3, CHL1-AS2, ITIH5, ST8SIA5, NAGLU, GPR143, TYRP1, LOC100506115,
MFSD12, B3GNT7, MC1R, PRKAR1B, AQP1, GDNF, PMP2, CORO2B, LSAMP, SEMA6D, GLB1L, ABCB5, SPATS1, GJB1, CMTM5, BIRC7, LOC151162, EDNRB, CSPG4, SYN3, FOXD2-AS1, NPAS1, SPRY4, LOXL4, LOC158696,
MMP8, LRMDA, PI15, ACSBG1, TRIM9, LMF1, RHOJ, RXRG, LGI3, FOXD2, LOC643733, ACSM5, DSCR8, MMP14, HCG22, SYT6, DLL3, SEMA3E, CNP, EMX2OS, PKNOX2, PLP1, INPP5F, RNASE1, BCL2A1,
COL9A1, AEBP1, CYP27A1, GNG2, EMX2, ZNF280A, PMEL, RNF175, SLC26A4, FXYD1, FGFBP2, HTR2B, FAM178B, STK32B, MIMS1, GDF11, MGAM, ANO4, LGI4, NFATC2, TYR, SDC3, TRIM51, LINC00327, SLC24A1,
SNED1, GAS7, LINC00520, RENBP, PCDHB6, PLAAT5, ADCY1, KCNJ10, FARP2, VASH1, SCUBE2, SCRG1, SGCD, DCT, CHL1, LOC285000, GAPDHS, ITGB3, TRPM1, EGFEM1P, S100A1, KCNK15, APOC1, CATSPERT, IGSF3,
LOC100133039, LINC00326, LRRK2, SLC67A1-AS, LOC150568, GRIK2, APOD, LAMA2, CADM4, CYGB, DAAM2, SSH1, IGSF11, BAALC, CYTL1, S100B, ACP5, TBX2, SOX8, ITIH6, CDH19, MEGF10, TF, UCN2, COL15A1,
SCN11A, CPB2, MPZ, LOC100505500, TMEM229B, TBC1D10A, LHFPL1, REV3L, BEST1, MMP17, GAL3ST4, HSPA6, ABCA9, FAM167B, ST6GALNAC3, CPA2, SOHLH1, CADPS, MITF, STK32A, NPR2, ST8SIA1, SLC35F1, P2RX7, PLA1A,
FBXO7, DMRT2, PTPA, SHROOM4, SHC4, ZC3H13, PCDHB4, PLCG1, LHFPL3, CPN1, SOX10, TBC1D16, C3orf70, EXTL1, TFAP2B, FOXD3, ATP4B, TRIM63, GJA3, ZNF106, IL17B, TEX41, LOC641518, PLXNB3, CD200,
QDPR, ABCB4, ASPA, ART3, SELENON, MAG, CTSK, LOC283143, C16orf89, SORCS1, SLC45A2, C10orf90, RAMP2, LOC100506258, FGL2, LYST, ROPN1, PTPRZ1, TRIL, RPL23AP32, LOC100505498, TRPV4, CUBN, PFKFB4, PPY,
FABP7, SCML4, PLPPR5

Gene set: WM2664 SKIN
